Motor Cortex-subclass-vascular Lepotomeningeal Cell
Homo sapiens, Enrichr library Azimuth 2023

Set type: marker genes of a cell type
Resource: https://azimuth.hubmapconsortium.org/

Genes (9):
- C7 (complement C7)
- COL1A2 (collagen type I alpha 2 chain)
- COL6A2 (collagen type VI alpha 2 chain)
- EBF1 (EBF transcription factor 1)
- FLVCR2 (FLVCR choline and putative heme transporter 2)
- FMO2 (flavin containing dimethylaniline monoxygenase 2)
- ITIH5 (inter-alpha-trypsin inhibitor heavy chain 5)
- SRPX2 (sushi repeat containing protein X-linked 2)
- TBX18 (T-box transcription factor 18)
